TOB2 (Homo sapiens): relations recorded in MSigDB transcription factor motif sets

TOB2 has its expression controlled by FOXN1; GATA1; MAZ; MEF2A; NR1H4; ONECUT1; PAX4; PITX2; SP1; SPI1; ZIC2.